PRMT8
Homo sapiens, miEAA, miRTarBase mature

microRNAs (12):
- hsa-miR-4251
- hsa-miR-6761-5p
- hsa-miR-329-3p
- hsa-miR-330-3p
- hsa-miR-4329
- hsa-miR-3925-5p
- hsa-miR-2276-5p
- hsa-miR-362-3p
- hsa-miR-4653-5p
- hsa-miR-3939
- hsa-miR-8485
- hsa-miR-3921
